GO term: developmental process
Species: Mus musculus
Database: Gene Ontology annotations
Description: A biological process whose specific outcome is the progression of an integrated living unit: an anatomical structure (which may be a subcellular structure, cell, tissue, or organ), or organism over time from an initial condition to a later condition.
Identifier: GO:0032502
Parent terms: is a biological_process
Child terms with annotated genes: developmental process involved in reproduction (1202); anatomical structure morphogenesis (2433); developmental maturation (341); developmental induction (41); dedifferentiation (6); anatomical structure arrangement (22); developmental growth (557); anatomical structure formation involved in morphogenesis (990); anatomical structure development (5712); cellular developmental process (3893); anatomical structure regression (19); maintenance of cell number (160)
Aspect: biological process
Further genes annotated only to more specific terms: 6089
Evidence codes: IBA biological aspect of ancestor; IDA direct assay; IEA electronic annotation; IMP mutant phenotype; ISO sequence orthology; ISS sequence or structural similarity

Genes annotated directly (6):
- Cdnf (cerebral dopamine neurotrophic factor): acts upstream of or within, IDA PMID:37592005
- Colec11 (collectin sub-family member 11): involved in, ISS
- Il11ra1 (interleukin 11 receptor subunit alpha 1): involved in, ISS; ISO
- Il11ra2 (interleukin 11 receptor subunit alpha 2): involved in, ISO
- Nsrp1 (nuclear speckle regulatory protein 1): involved in, ISS; IEA; ISO
- Plvap (plasmalemma vesicle associated protein): involved in, IMP PMID:22782339

Genes annotated directly: involved in, IEA (18):
- Ap3d1 (adaptor-related protein complex 3, delta 1 subunit)
- Chrdl1 (chordin-like 1)
- Chrdl2 (chordin-like 2)
- Cul4a (cullin 4A)
- Il6ra (interleukin 6 receptor, alpha)
- Pnldc1 (poly(A)-specific ribonuclease (PARN)-like domain containing 1)
- Ppargc1a (peroxisome proliferative activated receptor, gamma, coactivator 1 alpha)
- Rarres2 (retinoic acid receptor responder (tazarotene induced) 2)
- Rb1 (RB transcriptional corepressor 1)
- Slc12a5 (solute carrier family 12, member 5)
- Socs1 (suppressor of cytokine signaling 1)
- Sox21 (SRY (sex determining region Y)-box 21)
- Tbx4 (T-box 4)
- Tbx5 (T-box 5)
- Tle6 (transducin-like enhancer of split 6)
- Usp9x (ubiquitin specific peptidase 9, X chromosome)
- Usp9y (ubiquitin specific peptidase 9, Y chromosome)
- Zscan10 (zinc finger and SCAN domain containing 10)

Genes annotated directly: involved in, IBA (15):
- Bhlha9 (basic helix-loop-helix family, member a9)
- Ferd3l (Fer3 like bHLH transcription factor)
- Twist2 (twist basic helix-loop-helix transcription factor 2)
- Slc7a6os (solute carrier family 7, member 6 opposite strand)
- Tcf21 (transcription factor 21)
- Tcf15 (transcription factor 15)
- Mkks (McKusick-Kaufman syndrome)
- Tcf24 (transcription factor 24)
- Ptf1a (pancreas specific transcription factor, 1a)
- Tcf23 (transcription factor 23)
- Tomt (transmembrane O-methyltransferase)
- Comt (catechol-O-methyltransferase)
- Twist1 (twist basic helix-loop-helix transcription factor 1)
- Scx (scleraxis scleraxis bHLH transcription factor)
- Figla (folliculogenesis specific basic helix-loop-helix)
